negative regulation of T-helper 17 cell lineage commitment
Canis lupus familiaris, Gene Ontology annotations

Any process that stops, prevents or reduces the frequency, rate or extent of T-helper 17 cell lineage commitment.

Identifier: GO:2000329
Synonyms: negative regulation of T-helper 17 cell fate commitment; negative regulation of Th17 cell lineage commitment; negative regulation of Th17 fate commitment
Parent terms: is a negative regulation of cell fate commitment; is a negative regulation of T-helper 17 cell differentiation; is a regulation of T-helper 17 cell lineage commitment
Regulates: negatively regulates T-helper 17 cell lineage commitment
Aspect: biological process
Evidence codes: IEA electronic annotation

Genes annotated directly: involved in, IEA (5):
- CD69 (CD69 molecule)
- JAK3 (Janus kinase 3)
- LOXL3 (lysyl oxidase like 3)
- STAT5A (signal transducer and activator of transcription 5A)
- TBX21 (T-box transcription factor 21)
